Organism: Candida dubliniensis CD36
Source: Gene Ontology annotations
Aspect: biological process
Evidence codes: IEA electronic annotation

Genes annotated directly: acts upstream of or within, IEA (11):
- CAN2 (arginine permease)
- CAN3 (Can3p)
- CD36_12200 (uncharacterized protein)
- GAP1 (Gap1p)
- AAP1 (Aap1p)
- GAP4 (Gap4p)
- AGP2 (Agp2p)
- ALP1 (Alp1p)
- HIP1 (Hip1p)
- CAN1 (Can1p)
- GAP5 (Gap5p)

Further genes annotated to more specific terms (3):
- AVT4 (Avt4p)
- CD36_43440 (uncharacterized protein)
- CD36_64604 (aspartate/glutamate transporter)

GO term: amino acid transport
The directed movement of amino acids, organic acids containing one or more amino substituents, into, out of or within a cell, or between cells, by means of some agent such as a transporter or pore.
Identifier: GO:0006865
Parent terms: is a transport
Child terms with annotated genes: amino acid transmembrane transport (3); acidic amino acid transport (1); basic amino acid transport (3); neutral amino acid transport (2); L-amino acid transport (3)
